# mmu-miR-7052-5p

Organism: Mus musculus
Source: DIANA-TarBase v9

Targets supported by HITS-CLIP (2):
Hyou1 Nhp2
